Organism: Homo sapiens
Source: DSigDB
Evidence: approved drug, ChEMBL activity

Targets (1):
- ALOX15 (arachidonate 15-lipoxygenase): Potency 19952.6 nM

Compound: FEXOFENADINE HYDROCHLORIDE
